ESYT3 (Homo sapiens): relations recorded in curated interaction databases

ESYT3 interacts with CIT (BioGRID) [PMID 31586073]; CUL4A (BioGRID) [PMID 32235678]; ESYT1 (IntAct/DIP) [PMID 23791178, 27065097]; ESYT2 (IntAct/DIP) [PMID 23791178, 27065097]; EWSR1 (BioGRID) [PMID 24999758]; H2BC12L (IntAct/BioGRID) [PMID 30021884].
ESYT3 is in a complex with ESYT1 (CORUM) [PMID 23791178].